Disease: Pyruvate dehydrogenase E3-binding protein deficiency
Species: Homo sapiens
Database: Orphanet rare diseases and associated genes
Description: Pyruvate dehydrogenase E3-binding protein deficiency is a rare mild form of pyruvate dehydrogenase deficiency (PDHD) characterized by variable lactic acidosis and neurological dysfunction.
Identifier: ORPHA:255182
Parent terms: is a Pyruvate dehydrogenase deficiency

Associated genes (1):
- PDHX (pyruvate dehydrogenase complex component X): disease-causing germline mutation(s), PMID:9399911
